Transcription factor: ZNF443 (zinc finger protein 443)
Species: Homo sapiens
Database: ChEA3 tissue library, colon
Content: genes co-expressed with the factor in samples of this tissue

Co-expressed genes (300):
ZFP62 UBA6 PPP4R2 GAS2L3 MLH3 AASDH SRPK1 OPA1 RBM27 KNL1 GATC CLPX DNA2 PDS5A NARS1 ZBTB41 ZNF670 RBAK TOMM70 ZNF184 ZNF644 FBXO28 NBAS NUP133 CAND1
LRPPRC TFRC THAP12 PDIK1L RLIM RANBP2 ECT2 CDC40 ANAPC1 NUP205 CHD1 MIS18BP1 ZNF616 TCF20 DCLRE1A GTF3C3 DIS3 ZNF12 AGGF1 USP1 TMX2P1 IARS2 ZNF587B STRBP CEP192
KIF20B TRIM24 RP5-862P8.2 TPP2 GPSM2 TYW1 PARPBP SERINC5 ZMYM1 DESI2 TOPORS CCSAP AC011290.5 ASPM TGS1 AQR PLLP SMARCAD1 CENPF MIOS CSNK1A1 HBS1L POGK BIVM-ERCC5 ZZZ3
RPL6 SBNO1 MATR3 CARNMT1 FANCM ATAD1 CAPRIN1 PDZD8 VPS54 RNF6 HACD3 ATE1 AMD1 EIF4B AHCTF1 UTP20 BAG5 CCNC MFN1 CENPE PLEKHA8 RPS6 PTCD3 UHMK1 XPO1
ZNF146 HECTD1 FKTN CLTC FASTKD2 INO80 KIF11 CENPI TMPO EPRS1 MTREX CYP51A1 VWA8 TOPBP1 ZNF770 FNIP1 ABCB10 TNPO1 TTC3 PAXIP1 RPL26 UBE3A TFAM GPR180 CUL3
NFXL1 THNSL1 VRK1 DNM1L ZSCAN29 SPAST KIF14 BRCA2 RRN3 ZNF252P SNX13 RYK MASTL CEBPZ MED13 KIF24 TWF1 LARP1B RIF1 CCDC43 FAM20B ZNG1B SETD3 ABCA11P RPE
NAA35 ZNF24 TPR DEK DNAJA2 LRP6 TBL1XR1 ARHGAP5 NCBP1 RP11-608O8.2 STT3B EXOC5 CCNG1 SLK BCLAF1 CPSF2 RAD50 AL109923.1 CUL4A AC096949.1 BDP1 TRIT1 KLHDC10 CPAP RPL7
SUPV3L1 WAPL WDR36 SLCO1B7 ZKSCAN4 NUP50 SLC18B1 MSH3 NAA15 REV1 NEDD1 IARS1 RBM12 ECPAS THOC1 DBF4 IDE ATAD5 TNPO3 DHX9 G3BP2 POLR2B AL022067.1 TRIP11 EIF2A
PPP6R3 PSMC6 PLK4 GRSF1 RBL1 GFM2 TASOR HOOK1 KIF21A KIF5B INTS7 SELENOI BTBD1 PRKAR2A FAM149B1 UBE3C RLF MTIF2 UBR1 PWWP2A THUMPD3 TMEM38B USP25 SMU1 HAUS6
YME1L1 FASTKD5 GDI2 RPL37A PALB2 ABCE1 CCSER1 ZBTB35 ZNF124 PMS2P6 FBXO45 RPS3A KIF15 ANKIB1 TRMT5 CNOT1 CDC25A ZNF204P SFXN1 LTN1 ATR NUP43 CHML SNRNP48 METTL21AP1
KTN1 RP11-423H2.1 UBA2 RP5-1021I20.4 SPTLC2 SNX25 MIB1 RAD18 PPIL4 KLHL12 RP11-320L11.2 STOX1 SNX14 H2AC4 DLGAP5 VPS41 ZNF286A PHF14 NOC3L PPM1H DCTN4 RBBP5 STAG1 ZNF887P CCDC138
PSPC1 NAA25 SHLD2 ZNF510 STIL PAFAH1B2 THOC2 SLC38A1 MAP3K4 XPO4 NUCKS1 IBTK CDC25C ZNF823 EIF3E ZNF367 SET TRIM33 GTF2F2 ZBTB11 ZC3H15 RP11-432N13.2 ABCB7 SCYL2 ANKRD13C
